microRNA set: CUGCAUU
Species: Rattus norvegicus
Database: miEAA, miRBase Seed family mature

microRNAs (1):
rno-miR-20a-3p
